Organism: Homo sapiens
Source: Gene Ontology annotations
Aspect: biological process
Evidence codes: IBA biological aspect of ancestor; IEA electronic annotation; IMP mutant phenotype; ISS sequence or structural similarity

Genes annotated directly (15):
- PKD2 (polycystin 2, transient receptor potential cation channel): involved in, IMP PMID:21719175
- TBX20 (T-box transcription factor 20): involved in, ISS; IBA
- TGFBR2 (transforming growth factor beta receptor 2): involved in, ISS (occurs in heart endothelium); IEA
- FOLR1 (folate receptor alpha): involved in, ISS (occurs in embryo stage); IEA
- CCDC39 (coiled-coil domain 39 molecular ruler complex subunit): involved in, IMP PMID:22693285
- NOTCH2 (notch receptor 2): involved in, IEA
- DNAAF19 (dynein axonemal assembly factor 19): involved in, IMP PMID:22581229
- NKX2-5 (NK2 homeobox 5): involved in, ISS PMID:8900537
- ASB2 (ankyrin repeat and SOCS box containing 2): involved in, IEA
- ENG (endoglin): involved in, ISS; IEA; ISS PMID:8194490
- ZIC3 (Zic family zinc finger 3): involved in, IMP PMID:9354794
- NPHP3 (nephrocystin 3): involved in, IMP PMID:18371931; IMP PMID:20007846
- CCDC40 (coiled-coil domain 40 molecular ruler complex subunit): involved in, IMP PMID:22693285; IBA
- NDRG4 (NDRG family member 4): acts upstream of or within, ISS
- DNAAF1 (dynein axonemal assembly factor 1): involved in, IMP PMID:19944400; IMP PMID:19944405

Genes annotated directly: involved in, ISS; IEA (11):
- VANGL2 (VANGL planar cell polarity protein 2)
- IHH (Indian hedgehog signaling molecule)
- NOTCH1 (notch receptor 1)
- MESP1 (mesoderm posterior bHLH transcription factor 1)
- SMO (smoothened, frizzled class receptor)
- APLNR (apelin receptor)
- DVL2 (dishevelled segment polarity protein 2)
- DVL1 (dishevelled segment polarity protein 1)
- GATA4 (GATA binding protein 4)
- FOXH1 (forkhead box H1)
- DLL1 (delta like canonical Notch ligand 1)

Genes annotated directly: involved in, ISS (15):
SRF, SOX17, BBS4, MEF2C, SETDB2, TBX2, SOX18, HAND1, BBS5, FOXN4, MKKS, BBS7, MICAL2, SHH, STIL

GO term: heart looping
The tube morphogenesis process in which the primitive heart tube loops asymmetrically. This looping brings the primitive heart chambers into alignment preceding their future integration. Heart looping begins with dextral-looping and ends when the main regional divisions of the mature heart and primordium of the great arterial trunks become established preceding septation.
Identifier: GO:0001947
Synonyms: cardiac looping
Parent terms: is a embryonic heart tube morphogenesis; part of determination of heart left/right asymmetry
